Organism: Homo sapiens
Source: LncTarD

Negatively regulated targets (1):
- miR-574-5p: Gastric cancer, sponge, tumor malignant transformation(-); PMID 29223541

Regulator (lncRNA or gene): LOC101927497
